# interleukin-17 production (GO:0032620)

Organism: Mus musculus
Source: miEAA, GO Annotations indirect mature

microRNAs (2):
- mmu-miR-124-3p
- mmu-miR-155-5p
